# JRKL (JRK like)

Organism: Homo sapiens
Source: ChEA3 tissue library, hematopoietic
Content: genes co-expressed with the factor in samples of this tissue

Co-expressed genes (300):
OR13F1, GTF2IP9, AC079325.5, NPM1P49, ZNF680P1, RP1-37M3.8, XXBAC-BPGBPG24O18.1, AKIRIN1P1, RP11-301G23.1, SDHC, RP11-62C3.8, AL049829.1, MTND5P26, RP11-673D15.9, SKP1P1, ANXA2R, OR13C5, AC079395.1, ARMC1, HELQ, SCRT1, ITPR2, MSH5, ATP6V0A1, SLC22A17,
SLC9A2, MPHOSPH10, GPC5, FOXA3, ATG9B, RP11-249L21.2, RP3-399J4.4, ARB2A, RP11-462D18.2, OR51B3P, AC005255.3, EIF2S2P5, GS1-124K5.2, RP11-529A4.12, ARL5AP4, AC008694.3, AC008280.3, SH3GLB1, RPS3P6, FABP5P2, SLC12A6, RP11-58H15.3, MYT1, MRPL2P1, RP11-300D11.3,
COX5BP6, TRMT11, RP11-269G24.8, LIPT2, AC068657.2, AC003002.6, MGARP, CASP8AP2, BNIP3P1, CLUHP10, RP11-375A20.1, CTD-2302E22.1, RP11-345J4.1, RTP4, TAS2R19, CTD-2583A14.10, AC005229.5, COPG2, PEX3, ZBTB40, CEP97, RP11-727A23.1, CTD-2184D3.1, PPP1R2, NMNAT1,
RP11-271K11.5, STK35, TGFBR1, MT-ND2, NUP62CL, CTC-360J11.4, ACSM4, RP11-730B22.1, RP11-356O22.4, EML4, RPS27P20, CAMK2N2, RP13-235E23.1, TMPRSS6, MTCO2P33, RP11-693J15.3, PARP4P3, ANXA9, CCR10, NOC3L, DCAF16, BAG1, CD164, AC006539.2, CYCSP38,
TMCO6, AC010904.1, TRIQK, TNPO1P2, RP11-475I24.7, NENFP2, CRYZ, RP11-611O2.2, NRXN1, GFPT1, SUCNR1, GNB3, CTD-3162L10.5, RP11-4M23.7, ELP5, CNOT7P1, IFIT1, RP11-445P17.5, ITGBL1, CNTROB, HNRNPH3P1, SWI5, TFAMP1, KDM4A, HMGN1P12,
COQ3, ENTPD5, RP11-259P15.1, CYCSP23, DCSTAMP, LZTFL1, C1GALT1P2, CDC42P5, SOX10, TUBB8P8, GIPC2, NBEAP1, OR52W1, RP11-215G15.4, AQP11, FBXO28, TMPOP2, RARRES2P1, IDSP1, RP4-657E11.10, TNNI3K, RP5-1173I20.1, FUCA1, RP11-835E18.4, RP11-204K16.1,
FAM227B, CREBL2, LRRC61, EEF1A1P21, HTR3E, RP11-216N21.2, FAM149B1, LYSMD2, BCAN, MSTO1, CALM2, SAMD9, CTC-459F4.8, PMPCAP1, MPDZ, OR4D7P, GEN1, IFT54, XAGE2, MTERF4, STT3A, TOMM20L, PIP5K1B, AGL, ACTG1P14,
PDCD4, CAPN7, RORC, ZNF174, RPL36P2, AURKAP1, OR10A5, METTL22, MSRB1P1, ARMCX2, PPP1R21, RPL21P107, TREML2, LIMA1, OR4F7P, ANKAR, SELENOM, PNMA8B, RP1-179P9.3, GHRH, FLVCR2, EQTN, SSB, PRPS1L1, VIP,
MOB3C, GTF3A, TMEM42, RP11-323I14__A.1, EPDR1, MAP2K1, ASXL2, SELP, USP39, ARHGAP10, RP11-413E6.11, ANKRD20A4P, HNRNPH3, CASP3, ECI2, XXBAC-B562F10.11, CALR4P, PRPF38B, NKAPD1, RPS6P8, TCF19, NEUROG2, AC023271.1, SPATC1, TMEM129,
SGK2, TRAV8-5, ABHD4, CYP2A7, AC015849.14, GOLGB1, ANGPT1, KRT8P10, GTF2IP12, RP11-242D8.3, AC123900.2, SEC22B, ARRDC3, HMGN2P13, CPNE3, FAM185A, CREBZF, PGK2, CCDC92, RP11-17P16.2, ALOX12, CCNT2P1, RP1-161C16.1, SCB-64M4.1, RPL32P31,
ST7L, GPRASP1, CANX, NRDC, HSPA1L, LYPLA2P1, ZC3H14, RPL17P26, XXCOS-LUCA11.5, RP4-682C21.2, RP11-436P7.1, AC136616.1, GTF2F2P1, LILRP1, AC115617.2, FDXACB1, TMEM106B, KCTD11, RPL12P50, NPM1, AC254944.1, CISD1, CAPSL, RP5-1022E24.6, VPS50,
SMIM8, CATSPERH, ANKRD55, SCN7A, HNRNPA3P7, RBM22P4, ZNF528, TM9SF2, CHAD, NFATC2, RP11-584P21.4, UBE3D, CBLIF, PLSCR4, C1DP5, RAPGEF4, MTCO1P17, TNPO1, TPTE2P5, KRT8P25, GTPBP8, RP11-797H7.1, TPGS2, YAE1, NBPF8
